# GO0046856 phosphatidylinositol dephosphorylation

Organism: Mus musculus
Source: miEAA, miRWalk GO mature

microRNAs (21):
mmu-let-7b-5p mmu-miR-19b-3p mmu-miR-217-5p mmu-miR-297a-5p mmu-miR-205-5p mmu-miR-9-5p mmu-miR-214-3p mmu-miR-15a-5p mmu-miR-181a-5p mmu-miR-17-5p mmu-miR-26a-5p mmu-miR-34b-5p mmu-miR-21a-5p mmu-miR-486a-5p mmu-miR-362-5p mmu-miR-149-5p mmu-miR-758-3p mmu-miR-340-5p mmu-miR-18a-5p mmu-miR-216a-5p mmu-miR-20a-5p
